malignant renovascular hypertension
Rattus norvegicus, Alliance of Genome Resources disease annotations

Identifier: DOID:13730
Parent terms: is a malignant hypertensive renal disease; is a malignant secondary hypertension
Evidence codes: IEP expression pattern; IMP mutant phenotype

Associated genes (3):
- Prkg2 (protein kinase cGMP-dependent 2): marker, IEP PMID:23402556
- Nherf1 (NHERF family PDZ scaffold protein 1): marker, IEP PMID:23402556
- Slc9a3 (solute carrier family 9 member A3): implicated, IMP PMID:24622516 | marker, IEP PMID:23402556
